# positive regulation of phosphatidylinositol biosynthetic process

Organism: Macaca mulatta
Source: Gene Ontology annotations
Aspect: biological process
Evidence codes: IEA electronic annotation

Any process that increases the frequency, rate or extent of the chemical reactions and pathways resulting in the formation of phosphatidylinositol.

Genes annotated directly (3):
- HTR2B (5-hydroxytryptamine receptor 2B): involved in, IEA
- HTR2C (5-hydroxytryptamine receptor 2C): involved in, IEA
- HTR2A (5-hydroxytryptamine receptor 2A): involved in, IEA

Identifier: GO:0010513
Parent terms: is a regulation of phosphatidylinositol biosynthetic process; is a positive regulation of phospholipid biosynthetic process
Regulates: positively regulates phosphatidylinositol biosynthetic process
